Organism: Sus scrofa
Source: Gene Ontology annotations
Aspect: biological process
Evidence codes: IBA biological aspect of ancestor; IEA electronic annotation

Genes annotated directly (2):
- RBKS (ribokinase): involved in, IEA
- RPIA (ribose 5-phosphate isomerase A): involved in, IBA

GO term: D-ribose metabolic process
The chemical reactions and pathways involving D-ribose (ribo-pentose). As beta-D-ribofuranose, D-ribose forms the glycose group of all ribonucleosides, ribonucleotides and ribonucleic acids, and also of ribose phosphates, various glycosides, some coenzymes and some forms of vitamin B12.
Identifier: GO:0006014
Synonyms: D-ribose metabolism
Parent terms: is a pentose metabolic process
Child terms with annotated genes: D-ribose catabolic process (1)
